Positive Regulation of Catabolic Process (GO:0009896)
Homo sapiens, Enrichr library GO Biological Process 2026

Set type: genes annotated to a Gene Ontology biological process
Resource: http://www.geneontology.org/

Genes (169):
CDKN1B, HSP90AA1, ZC3HAV1, KAT5, RDX, DACT1, PRKAA1, CCNY, BARD1, TPCN1, NEDD4, DXO, ASB11, DAOA, ULK1, RAB7A, TP53INP1, ATF6, OAZ2, HNF4A, IDE, IFNG, MOV10, PHKA1, RNF152,
PRR5L, SUPV3L1, CUL4A, MEFV, NKD1, ADRB3, ENDOG, TRIM8, TRIM23, VIP, STX5, VGLL4, RBX1, MTDH, TNF, VPS11, NSF, C4BPA, CNOT7, PIK3C2A, DTX3L, AMER1, LAPTM5, DAPK1, SNCA,
TRIM32, TIPARP, VSIR, EGLN2, ATG7, DEPDC5, APC, UBR4, SNF8, SORL1, PLK2, ITCH, TTC5, ACTN3, ANGPTL3, CTSC, VPS35, DEPTOR, FLCN, MID2, UFL1, RPGR, DDRGK1, ATG2A, PHKG2,
SEC22B, LIN28B, SCT, FOXO1, PIM2, IRGM, SLC35D3, DDB1, TNFSF12, HMGB1, IRGQ, EZR, BNIP3, AXIN1, VCP, SH3GLB1, IFNB1, GSK3A, AMBRA1, TNFAIP3, CSNK2A1, TICAM1, WNT5A, ZC3H18, BAD,
VPS28, TMEM59, SQSTM1, HAMP, PRKD1, TRIM22, CNOT8, SETD2, PTPN1, ASB5, USP20, OPTN, ATG13, KHSRP, GSK3B, RNF41, PLEKHF1, DCAF1, CLSTN3, UBXN2A, PPP2R3A, DHRSX, BECN1, OAZ1, ZC3H12A,
GRSF1, ATP5IF1, HPSE, FAF1, XBP1, RAB37, C4BPB, GTPBP1, TRIM65, FOXO3, RILP, ORMDL3, APOA2, CREBRF, IL1B, APOA5, OAZ3, LRRK2, RHBDD1, PRKN, ASB9, PRKAA2, TFEB, SVIP, NPRL3,
STK11, NDUFA13, DTL, ZSWIM8, CSNK2A3, ROCK1, UPF1, ZNF268, GPC3, DCN, DAB2IP, PIK3CB, TBK1, TRIM21, CNOT1, SH3BP4, MSN, PNPT1, CDK16
